Organism: Sus scrofa
Source: Gene Ontology annotations
Aspect: biological process
Evidence codes: IBA biological aspect of ancestor; IEA electronic annotation; ISS sequence or structural similarity

Genes annotated directly (3):
- CNTF (ciliary neurotrophic factor): involved in, IEA; IBA; ISS
- CRLF1 (cytokine receptor like factor 1): involved in, IBA; IEA
- RETREG1 (reticulophagy regulator 1): involved in, IBA; IEA

Genes annotated directly: involved in, IEA (42):
- BOK (BCL2 family apoptosis regulator BOK)
- CCL2 (chemokine (C-C motif) ligand 2)
- CHL1 (cell adhesion molecule L1 like)
- CITED1 (Cbp/p300 interacting transactivator with Glu/Asp rich carboxy-terminal domain 1)
- CLCF1 (cardiotrophin like cytokine factor 1)
- CNTFR (ciliary neurotrophic factor receptor)
- EN1 (engrailed homeobox 1)
- EN2 (engrailed homeobox 2)
- FGF20 (fibroblast growth factor 20)
- FOXB1 (forkhead box B1)
- FZD9 (frizzled class receptor 9)
- GDNF (glial cell derived neurotrophic factor)
- GPRASP3 (G protein-coupled receptor associated sorting protein family member 3)
- IL27RA (interleukin 27 receptor subunit alpha)
- IL6ST (interleukin 6 cytokine family signal transducer)
- ISL1 (ISL LIM homeobox 1)
- KDR (kinase insert domain receptor)
- KIF14 (kinesin family member 14)
- MAG (myelin associated glycoprotein)
- MDK (midkine)
- NDNF (neuron derived neurotrophic factor)
- NFATC4 (nuclear factor of activated T cells 4)
- NPPC (natriuretic peptide C)
- NRBP2 (nuclear receptor binding protein 2)
- NRP1 (neuropilin 1)
- NTRK1 (neurotrophic receptor tyrosine kinase 1)
- PINK1 (PTEN induced kinase 1)
- PLA2G3 (phospholipase A2 group III)
- PLXND1 (plexin D1)
- POU4F1 (POU class 4 homeobox 1)
- PPT1 (palmitoyl-protein thioesterase 1)
- PRKCI (protein kinase C iota)
- SEMA3E (semaphorin 3E)
- SIX4 (SIX homeobox 4)
- SLC1A1 (solute carrier family 1 member 1)
- SNX6 (sorting nexin 6)
- SOD2 (superoxide dismutase 2)
- TMBIM4 (transmembrane BAX inhibitor motif containing 4)
- TOX3 (TOX high mobility group box family member 3)
- UNC5B (unc-5 netrin receptor B)
- VSTM2L (V-set and transmembrane domain containing 2 like)
- WFS1 (wolframin ER transmembrane glycoprotein)

Genes annotated directly: involved in, IBA (8):
- NGF (nerve growth factor)
- NTF3 (neurotrophin 3)
- FAIM2 (Fas apoptotic inhibitory molecule 2)
- TMBIM1 (transmembrane BAX inhibitor motif containing 1)
- NTF4 (neurotrophin 4)
- GRINA (glutamate ionotropic receptor NMDA type subunit associated protein 1)
- AGAP2 (ArfGAP with GTPase domain, ankyrin repeat and PH domain 2)
- BDNF (brain derived neurotrophic factor)

Genes annotated directly: involved in, ISS (8):
F2R, MEF2C, MT3, PPARGC1A, RHOA, SOD1, STAT3, TYRO3

Further genes annotated to more specific terms (10):
ATF4 CTNNB1 FZD1 HIF1A IL10 NONO PRKN VPS54 WNT1 ZPR1

GO term: negative regulation of neuron apoptotic process
Any process that stops, prevents, or reduces the frequency, rate or extent of cell death by apoptotic process in neurons.
Identifier: GO:0043524
Synonyms: down regulation of neuron apoptosis; down-regulation of neuron apoptosis; downregulation of neuron apoptosis; negative regulation of programmed cell death, neurons
Parent terms: is a negative regulation of apoptotic process; is a regulation of neuron apoptotic process
Regulates: negatively regulates neuron apoptotic process
Child terms with annotated genes: negative regulation of oxidative stress-induced neuron intrinsic apoptotic signaling pathway (9); negative regulation of motor neuron apoptotic process (3)
